ornithine metabolic process
Escherichia coli K-12, Gene Ontology annotations

The chemical reactions and pathways involving ornithine, an amino acid only rarely found in proteins, but which is important in living organisms as an intermediate in the reactions of the urea cycle and in arginine biosynthesis.

Identifier: GO:0006591
Synonyms: ornithine metabolism
Parent terms: is a non-proteinogenic amino acid metabolic process
Child terms with annotated genes: L-ornithine catabolic process (1)
Aspect: biological process
Evidence codes: IEA electronic annotation

Genes annotated directly (3):
- argF (ornithine carbamoyltransferase ArgF): involved in, IEA
- ygeW (putative carbamoyltransferase YgeW): involved in, IEA
- argI (ornithine carbamoyltransferase ArgI): involved in, IEA

Complexes and other annotated entities (4):
- Ornithine transcarbamoylase complex, argFFF variant: involved in, IEA
- Ornithine transcarbamoylase complex, argFFI variant: involved in, IEA
- Ornithine transcarbamoylase complex, argFII variant: involved in, IEA
- Ornithine transcarbamoylase complex, argIII variant: involved in, IEA

Further genes annotated to more specific terms (1):
astC
